DNMT3B (DNA methyltransferase 3 beta) (part 3 of 4)
Homo sapiens, GTRD 20.06

Method: at least one ChIP-seq meta-cluster of the factor in the promoter, -1000 to +100 bp from the transcription start site

Bound genes, continued:
CTSC, RPL18AP2, ZKSCAN1, C1QC, MAP7D3, UNC93A, ENSG00000272172, DENR, EP400P1, HP1BP3, ENSG00000279619, HRH3, EFNA4-EFNA3, CPSF2, MIS18BP1, ASH1L, RHBDL3, GTF2I-AS1, LITAFD, AC005262.2, ENSG00000263963, DOC2A, ZMIZ2, PPAN, ENSG00000223508,
C1orf167-AS1, NDC80, SPINT1, LOC105372435, AL157871.6, ZNF92, PDGFB, CADM1, MRPS27, SELENOV, EIF1, MIR205HG, IDH3B, EHMT2-AS1, INTS5, TOMM7, XRN1, C6orf52, PCNX3, ENSG00000256500, SLC38A2-AS1, FKBP8, PANK1-AS1, RPS23, C6orf62,
LGMN, CPNE2, TNFRSF8, MPC1L, ZC3H8, SYT3, ATE1, VANGL2, FBXO11, TIGAR, AC009095.1, LOC124900399, GNB1L, LINC01947, SNORD101, LINC02138, COPB2, RMC1, FANCD2, PSMC5, DHX9, HSPB1, ENSG00000243679, AGPAT3, PLB1,
PMS2CL, LINC00868, ARL10, ENSG00000259784, CDC42, FYRD1, KCNC1, FGL1, DPM1, SNORA2B, IMP3, ENSG00000248751, ENSG00000256950, ATOSB, AP2S1, ENSG00000259529, BAG4, MTX2, IER3, ENSG00000250519, APOA1, DYNLT2, RGS20, ENSG00000227080, ZNF500,
RPS10-NUDT3, IQSEC3, STX1A, EMC10, DHRS12, MZT1, AC026950.2, SELENOW, BTBD19, IGF2BP2-AS1, FASTKD5, PNRC2, AGRN, FPGT, CSNK1G3, ENSG00000283321, LLGL1, TPCN1, RN7SL574P, S100A16, CHKB, MIR5188, ANKRD33BP1, NUBPL, CKAP5,
TKFC, AC107294.3, TAF1D, OSER1-DT, GOT1, KLC1, TRIM27, SNAP47, ENSG00000228624, JUNB, AL109945.1, CHMP2A, JAG2, RFXANK, UBR5, ADGRG1, AC083843.2, SNORA64, DESI1, PCBP3, MIR548O, ENSG00000231513, MT-CO3, AP1M1, EIF4G2,
RMND1, RESP18, ADAMTS16, SCPEP1, GTF3C2-AS2, TIMM13, ZNF8-ERVK3-1, TGFA, LARS2, CHMP1A, ELOVL5, DLC1, H2BP3, RPS2P50, TNRC6A, CCDC144A, AL035458.2, RNF111, KIF1C, PSMC1, KDM4A, HIRIP3, ENSG00000206828, SNORA57, NOP56,
SNORD11, ACTR1A, TMBIM6, C10orf95-AS1, ENSG00000229413, LAMB3, SYNE2, WDR11-DT, TFR2, KIF15, PLEKHO1, AC009065.3, RND2, METRNL, SACM1L, ANKLE2, AL137802.2, RTP1, TESC, SEPTIN11, AC005197.1, AC008982.2, TP53I13, SENP2, SLC49A3,
SAFB2, ZMAT2, ASNSD1, AC007292.3, AL031717.1, GANAB, AC140118.1, SPHK1, FBXO15, CYB5B, AL139412.1, ROGDI, MPHOSPH6, VDAC3, AL928654.2, LCE1B, LRRFIP2, TSSK6, MAP4, TZMP1, LINC02247, RUSF1, MRPL53, LINC01970, FAM180A,
AKT1, PRDM16-DT, RBM4, FAAP100, NSUN4, SNHG16, DBIL5P, SEPTIN5, NOLC1, ENSG00000259515, KIAA2013, ZFP1, AC008897.2, GATD1, ZNF559-ZNF177, AL441943.2, YBEY, FAM3C, RFC2, GAK, PFDN2, TAFAZZIN, MTFP1, ENSG00000233246, LCAT,
MAPK8IP2, RAB3IL1, AKAP8, ITPA, ENSG00000227203, WDR37, BEND5, EIF2AK4, AC087239.1, IGF2BP2, ZC3H15, DLG1, ZNF426, FAM53B-AS1, RBM34, ENSG00000267477, CDS1, ENSG00000257808, PPP1R15A, DDX19A-DT, MICALL1, ACTB, ZNF615, AC092139.1, KCNH3,
ZBTB4, LDAH, RNU5A-1, DENND5A, ZNF227, AC132872.1, ATG16L1, LOC124905069, NDUFA13, RPS12P31, EFNA3, ENSG00000258674, TIMM50, ZMYM6, PPP1R27, ACACA, ZNF875, MIR6749, STRADA, SAP30BP, SNORD46, AC131159.1, CHD2, HSP90AB1, FRG1-DT,
AC027290.1, RNF216, ZNF710, DPY19L1, TSACC, NAMPT-AS1, AC020913.3, CABP4, RPS3, AC137630.3, PRMT7, MECR, SNHG15, STYXL1, H2BC5, AP002336.2, RPL27, MCRIP2, GLUL, CCNYL6, SAP30BP-AS1, ACAD9, TNFAIP8, MIR5588, THOC1,
TUBGCP6, PNPLA1, PNKP, ENSG00000279986, EMILIN1, LOC100418888, SNAP25-AS1, RAB5IF, ENSG00000228252, MYRF-AS1, PSMD7-DT, AC009088.3, S100PBP, EIF3M, GRK1, TNNI3, NR5A1, ZFAND5, FDFT1, DDX39A, JADE2, FCHO1, SLC26A1, NDUFV3, ENSG00000269148,
LACTB2, BRD4, ENSG00000234678, MGAT3, SNRPD2, JMJD8, SMARCD2, XPNPEP1, KCNJ14, ZFP57, SCARB2, PIGL, ENSG00000269921, MIR17HG, ZBTB25, ENSG00000270269, ENSG00000204860, ENSG00000225797, SEZ6L2, ENSG00000235422, TMEM175, TTLL10, RN7SL32P, SPTAN1, AC111149.2,
MIR200C, TRAIP, ENSG00000226942, MIR4309, TTC1, SBDS, ENSG00000270084, UTP20, PAPOLA, RNPS1, AC018685.1, MIR187, DSCR9, AL132711.1, AL031714.1, MIEN1, ADPRHL1, KRT7, PDE7A, EIF3K, ENSG00000267036, YWHAE, PACSIN3, NACC1, RNU2-17P,
RPL23AP43, JMJD1C, CENPS-CORT, ENSG00000137843, PPM1A, PPIA, EEF1G, MIR326, PGRMC2, IGHEP2, KIAA1671-AS1, KLHL7, CAMKK2, AL592148.3, GHDC, DDX56, ETFA, AKT3, PPP1R2C, KDM5A, ARID2, PGAP6, ZNRF1, DMXL1, MIR3143,
MAST2, SNRK, VPS13A, MCM9, DVL3, SLC35A4, MIR3183, TNS2, BBIP1, MIR1228, FAM225B, PIM3, TSPAN32, KIF16B, INAVA, AOC1, MRPL21, TBC1D14, CYP2W1, MTMR9, ENSG00000224505, JMJD4, SLC38A6, IPO4, SCNN1D,
GBA2, ANKZF1, FURIN, ENSG00000250061, TMEM165, TENT5B, ABHD12, ZBTB1, ENSG00000259788, RNA5SP437, TMEM123, ENSG00000234509, ESRRA, LINC01310, ENSG00000280260, INTS6L-AS1, ENSG00000105793, ERGIC3, GUSBP1, COG3, AC092171.2, BCAR1, DNASE1, CTDP1, LOC105372430,
LOC124905134, SPATA2, DEPP1, GSTO2, DYNC1I2, TXNDC12, C12orf57, SDCBP2, HCFC1R1, LIAS, UQCC6, PTP4A3, LOC102723566, SLC2A3, CANX, ZNF146, ENTPD2, PAIP1, DIS3, TNFRSF12A, EPS8L1, TSPAN31, ADM, CCDC92B, NUDCD2,
ENSG00000266929, MARCHF2, PABPC1, CMTR1, PRMT5-DT, IRAK1, ENSG00000251271, ANP32E, GFUS, ACSBG1, FAM178B, POLR2L, PILRB, SPECC1L, API5, KHSRP, CABLES2, BOC, TET3, ENSG00000229388, ZNF717, E2F3, C19orf44, LASP1, ADD1,
MIR1-1HG, SLC16A1, AL034550.1, CATSPERQ, MYBPH, DLG5, AC015849.2, SMOX, PPP1R12C, GFM1, COL18A1, TMEM131, NSD3, MTCL1, TBC1D10B, TRAPPC8, RNH1, TNIP2, ENSG00000238141, DDX41, SLC15A4, AC135050.6, NDUFB8P2, AL157871.5, IPPK,
ENSG00000249116, ENSG00000211513, GSK3B-DT, YIF1B, VRTN, TNFRSF6B, FAM53A, RNF139, RAB17, NKAIN4, ADGRL1, RPL36A-HNRNPH2, AC027097.2, MIR4480, ENSG00000235581, MIR4470, LSS, ENSG00000215790, SNUPN, SNORD88B, HSPA2, ZNF397, AC008569.1, SNORA16A, SDF2,
SGTA, DSTYK, PRMT2IP, FOXK2, GFOD1, POLR3F, OTUB1, GET1P1, BRD8, LMBR1L, MYH9, LAMA5, ATP2A1, AHRR, HSPA2-AS1, CCDC90B, RBM12B-DT, ENSG00000279485, SRRM5, MIR1286, SYAP1, SNORA70D, AC002553.1, LOC100130587, SPTY2D1,
HYI, POLR1H, AC024575.1, G2E3, C16orf46, GAS5, ENSG00000279713, TMEM18, NLRP10, ADAM10, CASKIN2, ENSG00000261514, TAF6L, AC138230.1, RPL23A, INMT, MAP3K14, PSMD2, ENSG00000234477, SAT1-DT, CPA1, SPRTN, TXNRD2, MIR623, NCBP2-AS1,
CDAN1, CDCA7L, POLR3D, ENSG00000215154, LSM4, GCAWKR, DHRS4-AS1, ASAP3, MAG, NDUFA3, TEAD1, COL1A2, MIR365BHG, GRK2, SPRED3, HDAC2, ENSG00000227946, SUGT1, TRPM1, ENSG00000223473, TGFBI, ZHX3, DDR1, ABHD16B, LINC01276,
H2BC15, ENSG00000215117, NCOA4, GLO1, TIMM44, ACTL6A, INS-IGF2, WAPL, ZFPM1-AS1, ILF3-DT, ENSG00000274051, CETN3, ENSG00000279605, GRHPR, ARAP1-AS2, AC068790.9, ENSG00000252192, AC008686.1, VIRMA, ATF5, AL021707.3, SLC44A2, SARS1, FBXL5, LCN2,
CARS1-AS1, ECSIT, TTLL12, PEX16, AL513190.1, SPTLC1, ENSG00000271380, SLC25A40, MMP23A, DAZAP1, AC004253.1, NFATC3, LSM14A, ATF6-DT, AC007378.1, ZBTB38, WDPCP, H4C5, ENSG00000245958, CCDC13-AS2, SSH3, RN7SL688P, NIFK-AS1, LMAN1L, WDR18,
AKAP1-DT, ENSG00000253320, PRRC2B, SLC27A4, TYW1B, MAPKAPK3, CDYL, PCYT2, ENSG00000253258, GPR20, KLHDC4, MCL1, COX4I1, TGFBR1, KIAA1671, KCNG2, ARAP1, TSNAX-DT, AMZ2, PTDSS2, E2F6, PHOSPHO2, RNA5SP155, MIR590, MAGEF1,
MRM2, EHHADH, C11orf96, YWHAQ, MXRA7, PHYKPL, MIR602, AC012615.2, CHRNA6, IPO9-AS1, HUWE1, MYO7B, RPL5, AP3S1, UTP11, LRP5L, CYBC1, FXYD3, MKLN1-AS, TANGO2, TMEM198B, DEMA1, MICALL2, RNU6-1223P, NAB1,
CRCT1, CCDC85C, MRPL58, H4C2, ENSG00000223635, MNAT1, SCFD1, ITPR1, ENSG00000241572, HTT, SNORA78, EMID1, MT-ND4, AC125807.2, NDUFC1, ESRP1, ENSG00000235084, MIR5088, NOL8, RNF38, UPK3B, SAR1A, CRLS1, ENSG00000280097, ENSG00000266953,
ENSG00000220848, ENSG00000224157, EIPR1, RNVU1-14, ENSG00000225138, CGN, ENSG00000256004, ZNF688, AP000692.2, MYL6B-AS1, MIR5087, AC010207.1, SLC37A3, ANO1, AC142472.1, ENSG00000180385, AUP1, WDR62, CTBP1, NFE2L3, ASPSCR1, ZFP36L2, MT-TF, NIPAL1, MIR125A,
ATP6V1G1, GINS1, LLPH-DT, GRID2IP, CPT1B, AL162171.1, CCDC97, DCTN4, GID8, PLA2G4E-AS1, PITHD1, TAOK2, TM9SF4, MCMBP, ENSG00000267173, ENSG00000275307, ENSG00000268157, TOMM34, THTPA, TNFRSF4, TRPM7, ZNF589, ENSG00000279879, RPS7, CENPX,
U2AF2, PHF11, SMCR8, ZNF300, Telomerase-vert, EMC1, MIR324, TGFB1, ENSG00000268070, MEGF9, NDST2, ENSG00000279222, VTRNA1-3, ENSG00000268938, ACAP1, ENSG00000254286, ELOA2, BCAS3, ST20-MTHFS, MIR6126, ACSF3, DNAJC11, RARG, ARPC1B, AC068473.5,
CCDC13-AS1, GALK2, SPEG, ERCC6L2, ENSG00000254706, ARHGEF1, SH3TC1, C4orf46, FYCO1, RARS1, RNU6-106P, WWP2, TMEM70, METTL22, ALDH3A1, RAI1-AS1, ADAMTS10, CCT7, RNU6-422P, RHPN1, COL9A3, AC023389.1, DRG2, ENSG00000272693, TRAPPC2L,
EP300, SLC9A8, HES1, CENPT, DTX3L, AC100797.1, CDC6, MAP2K2, DYNC1LI2, WDR5B, CLDN7, INTS8, POLE, SMARCD1, MEIS1, POU6F1, RPP25L, ENSG00000279672, STX5, PTEN, ENSG00000230438, ENSG00000282682, VARS2, AC008825.1, AGPAT2,
S1PR4, RETREG2, TMEM191A, UNC80, PTPN13, RBM39, CIZ1, CERS5, MPV17, C8orf44, TRAF4, GNAI3, ENSG00000234311, CCNF, RBM12B, ENSG00000267317, ICE1, MTHFD2, ENSG00000273957, TNRC6B, RNU6-1024P, CDC34, ENSG00000227775, RANBP1, MED18,
ENSG00000255513, FBXO27, PPP1R10, XPO6, TAFA2, LAPTM4A, SUGT1-DT, PPP1R7, H2BC4, FANCA, SPAG1, MISP, ENTR1, CACNA1H, LOC102724511, LIG4, ALPP, PLPP5, SRSF7, LOC124900270, GABRB3, TP63, WDR1, AC133540.1, AGFG1,
ENSG00000231793, AC012572.1, TSEN54, ORMDL1, AC005306.1, MRC2, SDF4, SLC25A31, WDR11, FBXW5, RPS20, ZNF414, MCFD2, CHTOP, AL023581.1, UBE2R2, EEF2KMT, AFDN, GIN1, KIF21B, MRPL20, CLNS1A, AC009242.1, GPS1, ZNF576,
CCDC183, PMEL, SYT16, VSIG10, IDUA, SIRAL2, SEMA4B, EGR1, TATDN3, AC068724.1, BAZ1A, BCL6, ATP2A2, FPGS, PRRG2, ANKS3, BPHL, AC002310.2, PHAF1, PRCP, ANKRD13D, CNGA1, Metazoa_SRP, S100A10, NINJ1,
PICALM, ACYP2, YLPM1, UBAC1, MAPK6-DT, SCO1, AC009120.2, TYW5, FADS3, CGGBP1, ZC3H11A, MIR641, WDR35-DT, NDUFS7, ENSG00000233613, RN7SL266P, HDAC1, GIT1, PHF5A, MAN1B1, TMEM217, SNRPB, LYPD3, RNU6-1215P, SUOX,
ACP2, NCDN, ZNHIT6, GRB10, TNRC6C-AS1, MDM4, FTSJ3, GPC1, H4C6, MRPL54, CALML6, SDHA, ENSG00000283635, SNORA77B, PGS1, MIR4656, TSNAXIP1, MIR135B, RN7SL685P, VENTXP1, ENSG00000254013, PBX4, PSORS1C1, MARCHF6-DT, ATP11A,
ALDOA, DNLZ, KRTAP17-1, ENSG00000267360, USP19, ARID4B, SOD2, NFE2L1-DT, HECTD4, PMF1-BGLAP, AC087392.3, ZNF574, SPMIP8, DYNLT4, AC009126.1, SLC2A1-DT, C12orf76, ARVCF, IGF1R, CAPG, RPL37, SMARCD3, CNOT12, KLK8, ZNF419,
ENSG00000268903, KARS1P2, FAM149B1, GLYCTK, INPP4B, CCDC121, PRSS47P, VAMP8, NOL9, TRNT1, MIR3678, POP4, NDUFA2, ITM2C, YRDC, CAMK2B, RAD52, AP5Z1, STK17A, MIR6832, AC010504.1, RMP64, MPO, CEACAM19, AP001029.1,
SNORD94, MIR4522, CACNG1, ENSG00000231208, KCTD2, EDF1, WDR81, SNORC, NBPF1, HPS4, AC022613.2, ABHD17C, ZNF252P-AS1, YAE1-DT, BABAM2, KRT17P3, PDPR, JOSD1, ENSG00000240163, TYW3, CHD5, PPIL3, PLEKHM1, ADCY9, ENSG00000228175,
OGDHL, MRTO4, DTX3, ISY1-RAB43, RB1CC1, VCPIP1, RABGGTB, VCP, AC090510.3, SCRT1, ENSG00000254233, KCNN2, MRGPRG-AS1, PNPLA2, AC100778.3, RGL4, ENSG00000270690, SREBF2, TMEM266-AS1, ATXN7L3, PHGDH, ADIPOR1, MAEA, HAUS8, MIR3158-1,
FBXW2, XRCC1, PYCR3, DHX33, SLC27A1, S100A2, AMDHD2, PTRH2, IQANK1, SCAMP3, ENSG00000279172, ARHGEF12, ATG4B, PCYT1A, EPC2, CLN6, EMC7, DYNC1H1, BRSK1, RN7SL403P, PTK2B, CCDC159, PDLIM4, USP21, MT-TE,
CLASRP, ABT1, LOC105377203, MEGF6, ELP6, ENSG00000228897, ENSG00000273269, MIR6782, SKIC2, TTC34, CENPV, LARP1, ENSG00000225905, PHKA2, ADA, CNDP2, AXL, APBB3, TTLL1, KIAA1143, ALG3, DKK1, CPNE1, CATSPERG, EIF2D,
FBLN2, TMEM92-AS1, TP53BP1, MIR6505, MORC3, NUP153, ENSG00000257355, PCLAF, LDLR, GUK1, MORF4L1, ENSG00000250666, GGNBP2, POLR1B, C17orf107, ZNF878, FN3KRP, SCMH1, PEA15, PPP5D1P, WDR59, Z82244.2, MT-ND4L, IMP4, SDC4,
FDX2, ATP5MC2, CAV1, TIPIN, WDR70P1, ENSG00000283580, SF3B5, POLR3A, ANKAR, MIR570, SNORA81, POLR2LP1, CELF4, FAM50A, ZBED4, FAM76B, NEMP1, MFAP4, ZNF581, ALG14, OBSL1, BIN1, NUMA1-AS1, FHL2, SHLD2,
MAPK8IP3, ATF7-NPFF, ANAPC16, SRR, AATF, RND1, RAB11FIP2, KATNBL1, AC009133.4, RNA5SP159, CIC, CSKMT, ENSG00000236269, CHUK, AFF4, BLMH, EIF4G1, UNC13D, SIRAL1, TBC1D1, HS3ST3B1, AC091564.3, RPS27, RNU6-1238P, PXN,
RBM25, BOLA2B, KIF5C, PCF11, HERC2P2, UBN2, NUDT21, SLC18B1, HEXIM2, DNAJC14, ZDHHC1, AHR, COX7A2, SUN1, HNF1A-AS1, ATRAID, ZSCAN18, CS, LRIG1, ACLY, MTG1, MIR26B, RNF126, ENSG00000282097, S100P,
RBAK-RBAKDN, SLC22A31, TMEM101, ENSG00000260443, ENSG00000249806, ACAD8, DSE, ACOT7, CORO7, LINC02226, ENSG00000261582, UBN1, ENSG00000262302, ENSG00000260714, OAS3, EPHB6, NHLRC1, SLC3A2, FRG1CP, NPHP3-AS1, UCHL1, ENSG00000273004, CLDN14-AS1, ST3GAL4, ENSG00000278949,
MMS19, H4C16, ENSG00000271340, ARL8B, NOP58, RPL34-DT, AC020907.4, YBX1, PDAP1, AKNA, ARHGAP8, AC092368.3, CNPY2, ENSG00000276763, HSDL1, ENSG00000282940, ENSG00000282907, ASCC1, NOC4L, ENSG00000228144, MTHFD1, MBD1, ENSG00000272927, MTMR4, TGIF2,
MNMIP1, RAB5A, UCK1, DAZAP2, MED4, ADIRF, G3BP2, FOSB, GGA1, AMZ2P1, SUPT5H, LMNB2, DDX51, CD164, STAT3, HDHD5, GDPD1, ENSG00000198526, TGM7, GCHFR, SLC6A9, CLUHP3, BYSL, NCAPG, SLC25A16,
CPEB2, SHROOM1, EHD4, ENSG00000281311, PPHLN1, LPIN3, AL157871.2, ENSG00000181097, ENSG00000271919, PSMD14-DT, SLC30A3, PRC1, RPL32P30, AC010719.1, AP001062.3, AC114341.1, ENSG00000228242, GPBP1L1, RNVU1-7, EPHA1, SLC2A1, SNORD116-25, NT5C3B, DHX38, ENSG00000224407,
MST1L, THBS1, WNT7B, MFGE8, GDI2, LINC02569, PTPRCAP, LINC01465, EXTL3, CCDC9, BX284656.1, ZDHHC8, FERMT3, ENSG00000279041, DNAH1, ATP13A2, NOTCH1, ELOA, SLC35B3, PPFIA3, TEFM, TMA16, ENSG00000231240, ZNF879, ENSG00000262903,
IER2, RNVU1-21, ADISSP, GMCL1, DNAJA3, FBF1, MAN2A2, SNORD57, RN7SL492P, HEXD, FLYWCH2, DOP1B, PIGQ, LRRC27, AC006064.1, CFAP20, PCM1, ENSG00000259416, TOGARAM2, TERC, BTG1, CREB3L4, OSTC, ENSG00000270679, SYT17,
MVK, ACAD10, ZFPM1, BCOR, PRKAR1B, HMGN3, AC009097.2, ENSG00000267748, SPSB3, SULT1A1, LOC105370185, NARS1, ENSG00000230658, PDE9A, PLEKHM3, COA8, KPNB1, ENSG00000231799, CHD6, AL023806.1, SNHG19, ATG13, FBH1, RPS15A, NELFCD,
ELMOD3, CXXC5, SPAG5, ENSG00000279086, YIPF2, RNU6-1099P, SLC37A1, RPL35A, MIR9-1HG, BRMS1, MRPL16, ENSG00000236017, DHRS3, AC004466.3, SARS2, ABCF1, NPAP1P4, ENSG00000269038, OFD1P17, SNHG1, RNU6-88P, DHRS13, RGS5, RAD54L, NDUFA7,
AC024560.1, STIMATE-MUSTN1, HLA-DOA, ZNF721, DUSP1, THUMPD3-AS1, ENSG00000272523, PNISR, SNORD83B, VAMP4, RABGEF1, CTRB2, MIR134, ENSG00000229473, TTC39A, MRPS14, EIF3J, ENSG00000276991, SLC2A8, CD2BP2, ENSG00000224027, HOOK3, CSTA, RPL19, RALYL,
NTHL1, PPP3CB-AS1, ENSG00000273345, PNO1, LINC02985, ZP3, QPCTL, ARIH1, SETD4, ENSG00000227962, TPCN2, PPP6C, AIMP1, ENSG00000239941, C10orf88, AL591643.1, GMFB, MAMDC4, ENSG00000232947, AL353593.1, C8orf48, RNVU1-3, ENSG00000274760, BNIP2, CDC42BPB,
CTBP2, TRAPPC12, AP001775.2, STAT5B, ENSG00000258666, GTF2F1, ENSG00000251550, AC022509.4, ENSG00000241489, SRP14-DT, ENSG00000256943, MIR429, MFSD12, SRSF3, FRA10AC1, MRPS33, EPHB2, NCOR2, ENSG00000260352, SEPTIN7-DT, KANSL1, AC093752.3, MLC1, EML2, CALM1,
TIMM9, ZDHHC14, KSR1, PALM, TRMT13, ACAA1, CBR3-AS1, TAF4, SPPL3, ENSG00000279632, PCSK9, UXT, AL356299.2, BAX, ZNF114, DLGAP4-AS1, ENSG00000259341, THEM4, DUBR, RNVU1-15, FLVCR2, MIR6889, L34079.2, ARAP3, ENSG00000268230,
AC015802.4, H3C9P, PRDX2, GPRC5A, TMEM161B, ADGRB3, TPRKB, AP3D1, HNRNPA1, FXYD1, ENSG00000254929, ENSG00000280408, SH3BP1, AL031432.3, PALB2, CDCP1, IGFBP1, VEZF1, ENSG00000230993, BRCA1, ENSG00000225727, PLD3, ENSG00000269646, PPIAP68, NOL10,
FKBP6, LOC102724159, SEMA6C, PRRG4, PAEP, ANO10, ENSG00000258012, PRPF8, KIF22, MT-RNR2, ENSG00000257097, SEPTIN10, CDC37L1-DT, AC011373.1, RIC8A, RAB11FIP1, AHSA1, PFN1, AKAP1, OSBPL5, FOXJ2, RNF181, SACS-AS1, ZFAND2A-DT, ASB1,
MIR3195, UBE2V2, SPANXB1, MIR2116, COX6B1, CAPS, NEK9, TFAP4, CCDC157, COLGALT1, HM13, ADAD2-AS1, COMT, GTF2A1-AS1, MIR6881, PPP1R3C, CST9LP2, MED24, GNB3, MIR4749, PSMA3, PRRX2-AS1, PORCN, CNIH4, USP48,
AC008569.2, FAM20C, CNOT1, LRRIQ3, RBM10, AC145423.3, TK1, GSTP1, PSMD12, USP40, MIR6868, ENSG00000279746, C2orf42, CDIP1, AC009961.1, DDX17, RWDD3-DT, TBC1D24, DTX2, BAIAP3, ENSG00000260342, ARFRP1, MEMO1, TPD52L2, AC013356.4,
PPP1R16A, RREB1, ENSG00000170919, C1orf74, ITSN1, SNORD41, ULBP1, RNU6-1214P, AC084018.1, BRF2, IFFO1, UBE2O, ENSG00000224086, NKIRAS2, TUBA4A, WNK2, FEM1B, UCK2, TMEM223, TMEM201, ARHGAP11A, LINC02593, ZBED11, ENSG00000234607, ENSG00000268575,
AC027682.2, NUP133, CDK5RAP2, ZCCHC2, SLIRP, RN7SL832P, AC008738.7, MIR4739, MCOLN3, SNORD70, NCSTN, TTC28-AS1, PPCDC, AL157400.5, NUP93, ENSG00000230415, ATCAY, NRP2, SNED1, DPP3, SLC22A11, HHAT, RPSA, DDX59, ENSG00000241990,
ABCA2, DYNC2I2, REEP4, DCAF4, H2BC7, ZKSCAN7, ENSG00000220871, INTS6, SNORA54, ZNF585A, ZC3H14, AC009065.5, TSPOAP1, ENSG00000282278, HNRNPM, CHERP, AP006621.1, ENSG00000181222, RPS24, ENSG00000263045, ENSG00000215023, TOR1AIP1, TEX56P, BUB1B, NOD2,
RCCD1, TUBB4B, RINT1, HSF1, ADAM11, SCHLAP1, RHOF, SMARCC2, IRGQ, SYNGAP1, HRH1, CTSB, WDR5, HEMK2, TRAF2, MZF1, PRMT1, ENSG00000280316, MIR181A2HG, AREG, PDK1, MIR1231, PRDM16, ENSG00000225760, EXOC3,
PIGG, CASZ1, CD8A, TRMT2A, TMEM63B, KLHL30, SNORA5A, USP24, SNHG17, SERPINF1, ENSG00000274836, PAQR9, Z99774.1, RSAD1, RBM3, CASP8, NLRC3, CHCHD7, KIAA2013P1, NPC1, TAS1R3, ZBTB35, CA11, ENSG00000230695, WDR89,
AC132192.1, ATG101, ATF4, ATG7, NARF, UBALD1, MIR200CHG, RPTOR, TCF7L2, MTX1, PRR5L, SLC22A2, TNIP1, AMHR2, TBCB, ENSG00000232059, ENO1P1, CZIB, LOC105374971, TNFRSF21, CDK10, SENP3, WDR82, UBOX5, RGS3,
MYO9A, GNG4, AC127496.4, SNORD124, TMEM79, MIR4695, PRPF19, PSPN, CYTH3, TRPV1, ENSG00000237661, ZNF518A, JMJD7-PLA2G4B, NXF1, ENSG00000260403, RPUSD4, EMG1-1, ATPAF1, ZCCHC14, AC068385.1, MIR1976, ENSG00000215158, DAD1, ZSWIM6, ENSG00000260932,
ENSG00000233038, AL592166.1, AC005606.2, RRN3, FBXO25, LOC124902629, CHMP2B, RN7SL105P, SDCBP2-AS1, IGLV3-22, GTF3C2, AC087481.3, FZR1, RNU1-5P, RHOBTB2, MAPK11, UBAP2L, KRT8P33, SPACA6-AS1, AP001625.2, E4F1, YWHAG, POLR2J, CCDC191, EIF1AX,
GRM1, TBL1X, AL391834.2, DAZL, ADAMTSL2, DNAJB9, SLC35F2, ENSG00000279602, ZNF516, LOC101928266, GSK3B, RBBP4, AL109811.4, PPP1R37, SNORD66, RN7SL455P, XPC, AC009955.3, RSRC2, NIFK, RN7SL862P, AP005432.2, ZNF100, CMTM6, CEBPA-DT,
AC012358.3, LINC02396, CPSF1, UPK3BP1, POP5, KARS1, LINC02746, SETD1A, TRA2B, AC005529.1, TMEM187, RNF139-DT, ENSG00000278999, KDM1A, CTDNEP1, OTULIN, EVL, EIF5B, THG1L, ENSG00000248821, ZMYND12, AC009309.1, PI4KA, PSMA6, SLC25A36,
COL4A2, IVNS1ABP, UBE2M, KLKB1, GTF3A, H4C8, DUS3L, SEL1L, PRKAG1, GRM4, AC007283.1, RNU7-128P, CENPA, RPL37A, SAG, ENSG00000228917, HNRNPL, MIR3177, USP11, SCARNA12, ENSG00000279023, AC005845.1, ARHGEF33, CIRBP, MIB2,
NSUN2, RPL32, ENSG00000229519, PIP4P1, ATP6V1E1, ASPHD1, GATC, SYCE2, LINGO1, SEC24B, PTPRF, PAK4, TCEA1, AC134312.1, ATP5IF1, EEF1D, MON1B, INSR, COQ6, ENSG00000261002, GSTM2, SNHG29, NQO2, M6PR, GNA11,
IQGAP1, ZNF627, COX16, VPS9D1-AS1, UBIAD1, AC245060.2, SDC1, USB1, ABCC3, RAB5B, ENSG00000225719, XPO5, MIR151A, DCAF13, CFL1P1, TBK1, ZNF77, MIR4456, TNNI2, SPATS2L, ADAT2, SNRPB2, ENSG00000274892, PATL2, DCPS,
MIR4498, TMEM179, RIPK1, ENSG00000268149, ENSG00000223403, ZNF692, AP003559.1, ENSG00000259003, MLLT1, APLP2, NSL1, ZNF552, ENSG00000188365, ENSG00000262304, PTRHD1, NAB2, AC006435.1, MTCO3P12, AL358933.1, PDZD4, MSMP, CCND2, LINC02846, BX322559.1, ENSG00000230530,
S100A11, MT-TR, ENSG00000257303, BAHCC1, COX10-DT, TUBGCP5, TP53AIP1, DUSP5, AC005696.2, STX12, ENSG00000188223, PUF60, RBL2, RHBDD1, MLLT10, POFUT2, TCOF1, CACNA1B, AC096745.2, AP001062.1, ENSG00000235351, ENSG00000251445, ENSG00000223734, GRIN2B, TUBA3FP,
AC138028.6, PRCC, CUL2, IL20RB, MIR3190, CYP7B1, CCNL1, FABP5, CENPBD1P, SLC38A12, OSGEPL1-AS1, ARPC5, GYG1, PVALEF, CRIP3, WDHD1, ZNF793, BOLA1, UEVLD, SMTN, ENSG00000250417, MSLN, QTRT2, CCNL2, RPS14,
STK25, SEC14L2, PDZD2, KMT5B, CAAP1, PCED1A, DGKZ, TACO1, TPM3P9, SNW1, LOC442427, ODAD4, MIR4316, TMEM230, TRIM47, C1RL, HCP5, SPTBN5, GAA, MIR7974, PIK3R5, RAP2A, LOC100129215, SRGAP3, AC114803.1,
PROSER2, ESPL1, IMMT, DYM, FER, SEMA4C, CA5BP1, SPINT2, HNRNPUL2-BSCL2, LPCAT4, DST, ZNF254, TOM1, ENSG00000279336, ANKRD27, ENSG00000260219, LOC100288123, DDB2, IDH3G, SBK2, SMG5, RPP14, TNNT1, NBPF3, SLFN5,
C9orf43, AC079305.1, TMEM181, CNOT2, SRRM3, POLR2J4, MIDN, ARHGEF17, IREB2, KAT14, FLII, AL353658.2, AL161669.1, PPP4R2, RIOK3, BSG, TTC9C, HELB, CFAP65, AL355483.2, PEX3, NUDT19P4, TOM1L1, RNVU1-31, STAT6,
PWP1, WDR54, LINC03126, HSP90AA1, DIP2B, GIRGL, MT-TV, PPP1R14B, CLN8, NPLOC4, TMX3, SYNJ1, ENSG00000278915, COL6A2, EMC9, ZSCAN10, KCNH6, RNF10, ENSG00000267938, SARDH, GPRC5D-AS1, TCP1, HK3, ZBTB7A, RNA5SP150,
SLC38A7, ENSG00000213204, RPL21, TOR1A, TMEM248, CDIPT, MRPS18C, ASL, ENSG00000260899, ADGRE2, AC006504.7, RASGRP2, INTS15, STAG3L5P, TSC22D4, MIR8075, LOC105369329, CDK12, CC2D1A, ENSG00000272617, UBE2H, MYO19, PC, CSRNP2, TMEM132A,
DNAJC17, CCAR1, DBF4, H1-8, PPP1R16B, POLR1HASP, METTL23, PSMD3, CLN5, AC037459.2, ENSG00000279663, NECAB3, BPIFB9P, DDX21, MCHR1, MIR4326, ENSG00000237601, SLC7A6, EVI5L, ENSG00000263585, GOLGB1, ENSG00000230630, DBNDD1, ENSG00000273618, SEC23A,
SZRD1, AC104184.1, TAX1BP1-AS1, TSTD2, SPHK2, ENSG00000251186, ZBTB11-AS1, ABCD4, FBLIM1, TPRN, AC027307.3, SYNE3, AL034374.1, ARAF, ENSG00000188002, MIR3138, PARP10, RBMX, ENSG00000255585, SP2, AC093458.1, ENSG00000279766, GPSM1, RAPGEF3, FANCI,
ATP5MF-PTCD1, AL109954.1, ENSG00000269151, ENSG00000264527, SHFL, INTS6-AS1, TXNIP, PFKFB2, LRRC40, EVPL, AL132712.2, AC107993.1, H2BC16P, DHX35, GPALPP1, NDOR1, PPP1R3B-AS1, BIN2, RPS4X, AKT2, SNORA2A, SLC68A1, ENSG00000254799, NAA80, SLC30A5,
RPS16, MIR4689, ANKRD46, RBSN, KRT13, ZNF143, ATP1B3, NQO1-DT, PKN1, STUB1, GDAP1, ESPNL, EIF2AK3, DCTN1, MYH7B, NPIPA9, LIMK1, ATP5F1B, RNA5SP379, C17orf75, DMGDH, SIPA1L2, WDR90, RNA5SP146, MFSD2A,
AP001476.2, HCFC1, ZNF638, ALDH1A2, RBM14, SSH2, CRY2, AL031428.1, SETD6, SLC25A3P1, ZFHX3, MIR6851, ATXN2L, RNU7-140P, LINC00886, P3H4, H3C1, ENSG00000255734, KLC2, ENSG00000235333, ZNF75A, MIR3934, DRAM1, ZGLP1, PTH1R
